Relations of Homo sapiens RAMP3 in MSigDB transcription factor motif sets, through Pathway Commons

RAMP3 has its expression controlled by FOXO4.